# ZNF114 (zinc finger protein 114)

Organism: Homo sapiens
Source: ChEA3 tissue library, brain
Content: genes co-expressed with the factor in samples of this tissue

Co-expressed genes (300):
RP11-554D14.1, JCHAINP1, C20orf141, OR10X1, SPATA31E3P, ABHD17AP9, GPX5, RP11-61F5.1, MED28P3, FTLP17, GAGE2E, PSG8, HMGB1P21, RP11-365D23.2, DMRT1, SIGLEC16, RP11-686D22.3, RP11-708H21.1, USP17L19, RPL23AP94, USP17L21, CYP1A2, STK24P1, LSM12, GTF2IRD1P1,
TAS2R64P, GDF5-AS1, NPIPB1P, RP11-231P20.5, HSD17B1P1, CNOT9, HINFP, RNF135, RFESD, TMEM236, TNFRSF9, NOXRED1, TP53, STMND1, MRPS17P1, TVP23BP1, CCDC83, MZB1, PATL2, HMGB1P35, RP11-343H5.4, GCSAML, HCAR1, MED7, RP11-158O16.1,
SHISAL2A, CCDC196, USP17L18, SET, PDE6A, TMEM209, CYP4F8, RP5-1092L12.2, IYD, SLAMF7, TOR1AIP2, CKS2, ZNF843, PLIN5, CTD-2206N4.4, EXOSC8, AP5S1, C16orf54, NANOG, CCDC152, KLHL33, ANKRD10, SH2D3A, TYW5, TCF23,
FANCD2, GSG1, SCIN, TRA2A, AL360294.1, AC016712.1, TMEM105, RP11-290L7.5, LY9, BSND, USP54, SLC15A1, HELB, DAPK2, ANP32E, IKZF3, ORC6, KCNK6, KIR3DX1, AICDA, LRRD1, ZNF589, RP11-333E13.4, CA5A, GALR1,
MOSPD1, SAR1A, ZNF713, NCMAP, CSNK1A1, ADGRE2, EEF1A1P34, GPX7, KLF17, SRSF3, THRAP3, NOS2P3, TLCD2, TECRL, HAMP, FCAR, PTGR1, CATIP, ZNF674, ADGRF2P, ZNF665, SACK1F, ADAM29, CCL28, AC016142.1,
AC104981.1, AL133335.1, ACKR2, PCBD2, LHFPL5, ZNF716, ZNF556, XDH, TMED4, SMIM31, RP13-444K19.1, CATSPERB, USHBP1, PARPBP, C1orf56, FBXO48, EIF2S3, C6orf132, RHOH, AL137860.1, ZNF738, GPR65, HSD17B13, PKD1L2, DOCK8-AS1,
PSMC3IP, TSPAN10, ADAM3A, FBXO8, AC109829.2, F2RL3, XRCC6P1, DHRS2, INTS6, ZC3H12D, SARNP, ITK, LRRC57, MARCKSL1P2, BOLL, GSDMA, AC066615.1, MTF2, EEF1A1P13, ELL2P3, TRIM72, OR5M3, QRSL1, EEF1A1P19, CYP4F11,
NOP10, OR2Y1, PCDHGA1, TIMELESS, TRIM38, RP11-572P18.1, TSPAN6, AP1S3, TAT, ACTR3C, LYL1, NUP107, OLA1P2, AC055733.1, AL365202.1, FBXO40, HYAL4, CTCFL, SLC34A2, RCVRN, MDM4, ATP6V0D2, PTBP2, PTGIR, ZNF969P,
RIPPLY3, NUDT6, NPB, DCLRE1C, MMS22L, HSD17B2, CATSPERG, RP3-486I3.4, HMGB2, GGT6, EYS, IAH1, AC004824.1, AC004824.2, CAGE1, DFFA, MEFV, MX2, CALCP, AC022182.2, INSL6, AC156455.2, EMP2, GIPR, ACSM3,
OR52B4, EEF1A1P9, GVQW1, PARD6B, NPFFR1, CENPK, VTA1, CASP2, UTP4, LBR, ADGRD2, OLA1P3, KCNJ5, GTSF1, DNAJB7, H2AZ1, CTD-2311M21.2, DCAF10, TMSB15A, PIWIL3, TNFAIP8, SFXN2, TRIM73, ZNF286A, FAM221A,
RP5-1063M23.3, SLX4IP, HMMR, CYP8B1, RP11-307A17.2, ADRB3, LGSN, AC004980.9, EIF4E, ZIM2, EEF1A1P6, ZBP1, PSMA6, RREB1, CNKSR3, PAN3, ACSM2B, MTHFD2P1, FAM76A, IGFL2, SLC51A, RP11-460G11.2, KLF2P4, WFDC13, TTC39C,
MTFMT, DNAJC22, WEE1, RP11-153M7.3, RP4-635E18.9, C4B_2, FEM1AP3, ARID2, PPAT, CTB-159G17.3, SEM1, LDHB, ING1, NEDD8, GTF2IP7, EXOC7P1, LDHAL6CP, DRC8, ANKLE1, HTR3B, RPL21P135, SKIDA1, XPNPEP3, MIOX, SPC24
